# regulation of nuclear-transcribed mRNA catabolic process, nonsense-mediated decay (GO:2000622)

Organism: Mus musculus
Source: miEAA, GO Annotations indirect mature

microRNAs (7):
- mmu-miR-10a-5p
- mmu-miR-10b-5p
- mmu-miR-126a-5p
- mmu-miR-339-5p
- mmu-miR-3473c
- mmu-miR-706
- mmu-miR-883b-5p
